lactoylglutathione lyase activity
Aspergillus nidulans FGSC A4, Gene Ontology annotations

Catalysis of the reaction: (R)-S-lactoylglutathione = glutathione + methylglyoxal.

Identifier: GO:0004462
Parent terms: is a carbon-sulfur lyase activity
Aspect: molecular function
Evidence codes: IEA electronic annotation

Genes annotated directly (1):
- ANIA_04174 (lactoylglutathione lyase GLO1): enables, IEA
